Organism: Mus musculus
Source: MSigDB 2026.2.Mm, Mammalian Phenotype Ontology

Members (5):
Dcaf8 Esr1 Oprm1 Six6 Wfs1

Set: MP_DECREASED_COPULATORY_PLUG_DEPOSITION
decrease in the number of copulatory plugs deposited in a study population of females by a male(s) at the termination of copulation
Exact source: MP:0031436
